# sodium ion transport

Organism: Candida tropicalis MYA-3404
Source: Gene Ontology annotations
Aspect: biological process
Evidence codes: IEA electronic annotation

The directed movement of sodium ions (Na+) into, out of or within a cell, or between cells, by means of some agent such as a transporter or pore.

Genes annotated directly: acts upstream of or within, IEA (5):
NHX1, PHO91, CNH1, ARR3, PHO87

Identifier: GO:0006814
Synonyms: sodium transport
Parent terms: is a metal ion transport
